Transcription factor: MYB80 (AT5G56110) (part 2 of 3)
Species: Arabidopsis thaliana
Database: AGRIS AtRegNet

DAP-seq targets, PMID 27203113, continued:
AT3G05640, AT3G05670, AT3G05675, AT3G05685, AT3G05746, AT3G05830, AT3G05835, AT3G05936, AT3G06070, AT3G06160, AT3G06180, AT3G06530, AT3G06545, AT3G06665, AT3G06760, AT3G06880, AT3G06962, AT3G06980, AT3G07010, AT3G07070, AT3G07090, AT3G07180, AT3G07210, AT3G07270, AT3G07320,
AT3G07340, AT3G07460, AT3G07470, AT3G07500, AT3G07568, AT3G07660, AT3G07760, AT3G07860, AT3G07900, AT3G07950, AT3G08020, AT3G08530, AT3G08630, AT3G08790, AT3G08885, AT3G08890, AT3G08960, AT3G09032, AT3G09035, AT3G09060, AT3G09100, AT3G09200, AT3G09375, AT3G09385, AT3G09405,
AT3G09410, AT3G09570, AT3G09975, AT3G09980, AT3G09990, AT3G10015, AT3G10120, AT3G10180, AT3G10240, AT3G10260, AT3G10350, AT3G10430, AT3G10540, AT3G10680, AT3G10845, AT3G10915, AT3G10970, AT3G10990, AT3G11100, AT3G11150, AT3G11165, AT3G11210, AT3G11280, AT3G11325, AT3G11405,
AT3G11490, AT3G11640, AT3G11780, AT3G11800, AT3G11880, AT3G11930, AT3G11960, AT3G12020, AT3G12040, AT3G12170, AT3G12260, AT3G12340, AT3G12510, AT3G12540, AT3G12545, AT3G12840, AT3G12880, AT3G12900, AT3G12930, AT3G12965, AT3G12970, AT3G13130, AT3G13226, AT3G13240, AT3G13270,
AT3G13370, AT3G13480, AT3G13510, AT3G13590, AT3G13594, AT3G13600, AT3G13610, AT3G13630, AT3G13660, AT3G13670, AT3G13760, AT3G13940, AT3G13980, AT3G14100, AT3G14172, AT3G14200, AT3G14205, AT3G14260, AT3G14320, AT3G14330, AT3G14380, AT3G14431, AT3G14475, AT3G14560, AT3G14760,
AT3G14780, AT3G14870, AT3G14880, AT3G14960, AT3G15010, AT3G15040, AT3G15115, AT3G15220, AT3G15250, AT3G15300, AT3G15534, AT3G15600, AT3G15630, AT3G15650, AT3G15720, AT3G15770, AT3G15780, AT3G15830, AT3G15930, AT3G15940, AT3G16010, AT3G16175, AT3G16210, AT3G16280, AT3G16310,
AT3G16330, AT3G16530, AT3G16940, AT3G16960, AT3G17050, AT3G17070, AT3G17090, AT3G17100, AT3G17120, AT3G17130, AT3G17200, AT3G17265, AT3G17570, AT3G17580, AT3G17675, AT3G17830, AT3G17998, AT3G18230, AT3G18250, AT3G18291, AT3G18350, AT3G18410, AT3G18430, AT3G18460, AT3G18530,
AT3G18560, AT3G18600, AT3G18930, AT3G19020, AT3G19100, AT3G19200, AT3G19330, AT3G19360, AT3G19370, AT3G19390, AT3G19540, AT3G19615, AT3G19663, AT3G19850, AT3G19910, AT3G20015, AT3G20150, AT3G20390, AT3G20557, AT3G20760, AT3G20800, AT3G20898, AT3G20920, AT3G21020, AT3G21210,
AT3G21310, AT3G21330, AT3G21351, AT3G21410, AT3G21475, AT3G21480, AT3G21481, AT3G21530, AT3G21670, AT3G21680, AT3G21690, AT3G21710, AT3G21937, AT3G21945, AT3G21985, AT3G22030, AT3G22070, AT3G22080, AT3G22150, AT3G22160, AT3G22180, AT3G22183, AT3G22345, AT3G22540, AT3G22600,
AT3G22620, AT3G22730, AT3G22845, AT3G22961, AT3G22968, AT3G22970, AT3G22980, AT3G23085, AT3G23090, AT3G23160, AT3G23200, AT3G23245, AT3G23260, AT3G23300, AT3G23390, AT3G23460, AT3G23530, AT3G23570, AT3G23620, AT3G23700, AT3G23750, AT3G23960, AT3G24030, AT3G24060, AT3G24120,
AT3G24190, AT3G24230, AT3G24420, AT3G24450, AT3G24465, AT3G24480, AT3G24490, AT3G24506, AT3G24518, AT3G24600, AT3G24640, AT3G24750, AT3G24840, AT3G24850, AT3G25014, AT3G25030, AT3G25080, AT3G25150, AT3G25160, AT3G25480, AT3G25510, AT3G25600, AT3G25610, AT3G25630, AT3G25670,
AT3G25720, AT3G25795, AT3G25840, AT3G25855, AT3G25870, AT3G26040, AT3G26100, AT3G26130, AT3G26235, AT3G26486, AT3G26490, AT3G26510, AT3G26580, AT3G26590, AT3G26720, AT3G26730, AT3G26750, AT3G26760, AT3G26860, AT3G26910, AT3G26930, AT3G26950, AT3G26960, AT3G27100, AT3G27200,
AT3G27270, AT3G27283, AT3G27321, AT3G27450, AT3G27480, AT3G27570, AT3G27590, AT3G27770, AT3G27884, AT3G27965, AT3G28020, AT3G28155, AT3G28170, AT3G28220, AT3G28260, AT3G28280, AT3G28310, AT3G28350, AT3G28400, AT3G28460, AT3G28550, AT3G28570, AT3G28600, AT3G28611, AT3G28620,
AT3G28720, AT3G28800, AT3G28980, AT3G28990, AT3G29032, AT3G29050, AT3G29120, AT3G29152, AT3G29252, AT3G29255, AT3G29260, AT3G29265, AT3G29620, AT3G29630, AT3G29680, AT3G29760, AT3G29767, AT3G29781, AT3G29792, AT3G29800, AT3G29820, AT3G29830, AT3G30110, AT3G30122, AT3G30147,
AT3G30214, AT3G30280, AT3G30310, AT3G30335, AT3G30370, AT3G30685, AT3G30708, AT3G30712, AT3G30716, AT3G30727, AT3G30733, AT3G30737, AT3G30755, AT3G30778, AT3G30841, AT3G30875, AT3G30885, AT3G31365, AT3G31430, AT3G31904, AT3G31960, AT3G32040, AT3G32050, AT3G32445, AT3G32475,
AT3G32917, AT3G32980, AT3G33004, AT3G33055, AT3G33058, AT3G33103, AT3G33169, AT3G33494, AT3G33530, AT3G33555, AT3G41761, AT3G42050, AT3G42052, AT3G42180, AT3G42190, AT3G42203, AT3G42320, AT3G42350, AT3G42400, AT3G42460, AT3G42656, AT3G42680, AT3G42712, AT3G42727, AT3G42850,
AT3G42900, AT3G43060, AT3G43126, AT3G43175, AT3G43230, AT3G43240, AT3G43315, AT3G43320, AT3G43352, AT3G43420, AT3G43573, AT3G43583, AT3G43586, AT3G43652, AT3G43654, AT3G43657, AT3G43670, AT3G43726, AT3G43820, AT3G43828, AT3G43830, AT3G43880, AT3G43890, AT3G43950, AT3G43955,
AT3G43960, AT3G44000, AT3G44050, AT3G44220, AT3G44230, AT3G44326, AT3G44330, AT3G44450, AT3G44605, AT3G44610, AT3G44620, AT3G44630, AT3G44765, AT3G44820, AT3G44840, AT3G44850, AT3G44980, AT3G45080, AT3G45120, AT3G45180, AT3G45190, AT3G45200, AT3G45210, AT3G45220, AT3G45320,
AT3G45380, AT3G45470, AT3G45490, AT3G45530, AT3G45540, AT3G45673, AT3G45680, AT3G45710, AT3G45740, AT3G45800, AT3G45810, AT3G45840, AT3G45850, AT3G45935, AT3G46206, AT3G46240, AT3G46340, AT3G46345, AT3G46360, AT3G46400, AT3G46410, AT3G46490, AT3G46500, AT3G46540, AT3G46610,
AT3G46680, AT3G46690, AT3G46901, AT3G46950, AT3G46960, AT3G47030, AT3G47050, AT3G47150, AT3G47160, AT3G47200, AT3G47342, AT3G47490, AT3G47540, AT3G47580, AT3G47610, AT3G47680, AT3G47910, AT3G48020, AT3G48070, AT3G48120, AT3G48180, AT3G48185, AT3G48195, AT3G48344, AT3G48460,
AT3G48570, AT3G48745, AT3G48760, AT3G48840, AT3G48940, AT3G48970, AT3G49000, AT3G49055, AT3G49060, AT3G49142, AT3G49200, AT3G49210, AT3G49270, AT3G49305, AT3G49320, AT3G49330, AT3G49440, AT3G49640, AT3G49645, AT3G49650, AT3G49720, AT3G49790, AT3G49820, AT3G49832, AT3G49900,
AT3G49930, AT3G49960, AT3G50010, AT3G50030, AT3G50120, AT3G50150, AT3G50190, AT3G50200, AT3G50301, AT3G50337, AT3G50340, AT3G50350, AT3G50370, AT3G50380, AT3G50400, AT3G50620, AT3G50651, AT3G50751, AT3G50780, AT3G50800, AT3G50810, AT3G50840, AT3G50900, AT3G51050, AT3G51057,
AT3G51100, AT3G51150, AT3G51265, AT3G51320, AT3G51510, AT3G51660, AT3G51670, AT3G51710, AT3G51750, AT3G51930, AT3G51940, AT3G51950, AT3G51990, AT3G52070, AT3G52072, AT3G52210, AT3G52470, AT3G52490, AT3G52550, AT3G52561, AT3G52700, AT3G52710, AT3G52790, AT3G52830, AT3G52920,
AT3G52980, AT3G53100, AT3G53220, AT3G53235, AT3G53294, AT3G53560, AT3G53590, AT3G53600, AT3G53820, AT3G53890, AT3G53960, AT3G54000, AT3G54130, AT3G54150, AT3G54240, AT3G54250, AT3G54270, AT3G54290, AT3G54360, AT3G54363, AT3G54450, AT3G54500, AT3G54570, AT3G54680, AT3G54750,
AT3G54780, AT3G54880, AT3G54940, AT3G55020, AT3G55060, AT3G55080, AT3G55180, AT3G55420, AT3G55430, AT3G55470, AT3G55550, AT3G55573, AT3G55640, AT3G55646, AT3G55670, AT3G55672, AT3G55677, AT3G55690, AT3G55700, AT3G55840, AT3G55870, AT3G56230, AT3G56250, AT3G56270, AT3G56275,
AT3G56570, AT3G56580, AT3G56890, AT3G56930, AT3G57000, AT3G57030, AT3G57070, AT3G57250, AT3G57400, AT3G57450, AT3G57460, AT3G57580, AT3G57620, AT3G57680, AT3G57800, AT3G57880, AT3G57950, AT3G57958, AT3G58130, AT3G58180, AT3G58193, AT3G58260, AT3G58330, AT3G58380, AT3G58430,
AT3G58440, AT3G58580, AT3G58770, AT3G58830, AT3G59000, AT3G59080, AT3G59110, AT3G59120, AT3G59350, AT3G59415, AT3G59460, AT3G59570, AT3G59750, AT3G59765, AT3G59850, AT3G60060, AT3G60090, AT3G60150, AT3G60270, AT3G60318, AT3G60340, AT3G60370, AT3G60380, AT3G60420, AT3G60450,
AT3G60540, AT3G60560, AT3G60580, AT3G60590, AT3G60680, AT3G60690, AT3G60700, AT3G60710, AT3G60770, AT3G60860, AT3G60910, AT3G60960, AT3G61185, AT3G61198, AT3G61200, AT3G61270, AT3G61390, AT3G61410, AT3G61490, AT3G61500, AT3G61560, AT3G61678, AT3G61680, AT3G61700, AT3G61770,
AT3G61800, AT3G61825, AT3G61962, AT3G62050, AT3G62120, AT3G62160, AT3G62270, AT3G62360, AT3G62370, AT3G62510, AT3G62620, AT3G62710, AT3G62820, AT3G62870, AT3G62990, AT3G63070, AT3G63320, AT3G63340, AT3G63445, AT3G63450, AT3G63460, AT4G00070, AT4G00300, AT4G00320, AT4G00390,
AT4G00413, AT4G00420, AT4G00530, AT4G00695, AT4G00755, AT4G00810, AT4G01000, AT4G01023, AT4G01140, AT4G01150, AT4G01210, AT4G01230, AT4G01335, AT4G01355, AT4G01400, AT4G01460, AT4G01516, AT4G01570, AT4G01575, AT4G01590, AT4G01730, AT4G01790, AT4G01897, AT4G02140, AT4G02170,
AT4G02200, AT4G02340, AT4G02410, AT4G02420, AT4G02465, AT4G02555, AT4G02733, AT4G02760, AT4G02830, AT4G02840, AT4G02870, AT4G02950, AT4G03115, AT4G03140, AT4G03230, AT4G03340, AT4G03376, AT4G03380, AT4G03405, AT4G03420, AT4G03480, AT4G03540, AT4G03620, AT4G03820, AT4G03827,
AT4G03965, AT4G04050, AT4G04077, AT4G04120, AT4G04150, AT4G04520, AT4G04600, AT4G04601, AT4G04632, AT4G04730, AT4G04925, AT4G04940, AT4G05018, AT4G05030, AT4G05170, AT4G05250, AT4G05475, AT4G05575, AT4G05582, AT4G05585, AT4G05590, AT4G06534, AT4G06569, AT4G06570, AT4G06611,
AT4G06646, AT4G06676, AT4G06700, AT4G06702, AT4G07496, AT4G07516, AT4G07517, AT4G07583, AT4G07666, AT4G07780, AT4G07945, AT4G07990, AT4G08000, AT4G08022, AT4G08028, AT4G08033, AT4G08093, AT4G08094, AT4G08115, AT4G08136, AT4G08145, AT4G08151, AT4G08160, AT4G08210, AT4G08230,
AT4G08310, AT4G08330, AT4G08340, AT4G08345, AT4G08360, AT4G08455, AT4G08530, AT4G08555, AT4G08660, AT4G08695, AT4G08730, AT4G08765, AT4G08790, AT4G08850, AT4G08872, AT4G08910, AT4G08953, AT4G08967, AT4G09012, AT4G09040, AT4G09170, AT4G09420, AT4G09440, AT4G09450, AT4G09462,
AT4G09630, AT4G09670, AT4G09760, AT4G09810, AT4G09860, AT4G10030, AT4G10080, AT4G10130, AT4G10140, AT4G10260, AT4G10300, AT4G10320, AT4G10430, AT4G10500, AT4G10510, AT4G10603, AT4G10790, AT4G10860, AT4G10880, AT4G10940, AT4G10990, AT4G11020, AT4G11175, AT4G11180, AT4G11200,
AT4G11211, AT4G11230, AT4G11270, AT4G11310, AT4G11340, AT4G11450, AT4G11680, AT4G11690, AT4G11745, AT4G11790, AT4G11800, AT4G11810, AT4G11876, AT4G11900, AT4G11970, AT4G11990, AT4G12090, AT4G12100, AT4G12115, AT4G12130, AT4G12210, AT4G12240, AT4G12260, AT4G12432, AT4G12490,
AT4G12500, AT4G12545, AT4G12690, AT4G12710, AT4G12870, AT4G12915, AT4G13050, AT4G13100, AT4G13110, AT4G13160, AT4G13200, AT4G13215, AT4G13265, AT4G13330, AT4G13400, AT4G13450, AT4G13455, AT4G13490, AT4G13495, AT4G13550, AT4G13590, AT4G13600, AT4G13620, AT4G13710, AT4G13760,
AT4G13840, AT4G13860, AT4G13918, AT4G13970, AT4G14000, AT4G14020, AT4G14060, AT4G14160, AT4G14165, AT4G14190, AT4G14200, AT4G14270, AT4G14272, AT4G14301, AT4G14320, AT4G14342, AT4G14368, AT4G14415, AT4G14420, AT4G14470, AT4G14610, AT4G14650, AT4G14720, AT4G14746, AT4G14990,
AT4G15080, AT4G15120, AT4G15150, AT4G15390, AT4G15450, AT4G15520, AT4G15680, AT4G15700, AT4G15810, AT4G15820, AT4G15960, AT4G15970, AT4G15980, AT4G16070, AT4G16140, AT4G16150, AT4G16165, AT4G16442, AT4G16447, AT4G16460, AT4G16465, AT4G16530, AT4G16550, AT4G16630, AT4G16640,
AT4G16660, AT4G16670, AT4G16745, AT4G16750, AT4G16765, AT4G16850, AT4G16960, AT4G17020, AT4G17100, AT4G17280, AT4G17390, AT4G17430, AT4G17440, AT4G17483, AT4G17520, AT4G17590, AT4G17670, AT4G17680, AT4G17800, AT4G17900, AT4G18280, AT4G18282, AT4G18395, AT4G18590, AT4G18596,
AT4G18630, AT4G18690, AT4G18692, AT4G18820, AT4G19006, AT4G19045, AT4G19112, AT4G19160, AT4G19220, AT4G19370, AT4G19400, AT4G19420, AT4G19450, AT4G19590, AT4G19610, AT4G19645, AT4G19670, AT4G19720, AT4G19730, AT4G19920, AT4G19930, AT4G19940, AT4G19970, AT4G19980, AT4G20030,
AT4G20115, AT4G20150, AT4G20200, AT4G20230, AT4G20310, AT4G20325, AT4G20350, AT4G20390, AT4G20420, AT4G20430, AT4G20470, AT4G20730, AT4G20810, AT4G20840, AT4G20880, AT4G21110, AT4G21192, AT4G21437, AT4G21500, AT4G21630, AT4G21640, AT4G21660, AT4G21820, AT4G21902, AT4G21903,
AT4G21910, AT4G21970, AT4G22030, AT4G22050, AT4G22110, AT4G22120, AT4G22190, AT4G22320, AT4G22505, AT4G22530, AT4G22560, AT4G22592, AT4G22620, AT4G22650, AT4G22720, AT4G22730, AT4G22753, AT4G22754, AT4G22785, AT4G22790, AT4G22800, AT4G22820, AT4G22870, AT4G22990, AT4G23000,
AT4G23030, AT4G23050, AT4G23090, AT4G23120, AT4G23205, AT4G23340, AT4G23364, AT4G23500, AT4G23740, AT4G23760, AT4G23770, AT4G23930, AT4G24015, AT4G24025, AT4G24070, AT4G24110, AT4G24130, AT4G24140, AT4G24175, AT4G24410, AT4G24550, AT4G24630, AT4G24700, AT4G24710, AT4G24780,
AT4G24810, AT4G24973, AT4G24975, AT4G25030, AT4G25070, AT4G25090, AT4G25225, AT4G25320, AT4G25330, AT4G25400, AT4G25410, AT4G25610, AT4G25620, AT4G25680, AT4G25890, AT4G26040, AT4G26060, AT4G26170, AT4G26180, AT4G26210, AT4G26340, AT4G26365, AT4G26375, AT4G26410, AT4G26480,
AT4G26483, AT4G26540, AT4G26580, AT4G26620, AT4G26630, AT4G26650, AT4G26790, AT4G26910, AT4G26940, AT4G27020, AT4G27340, AT4G27560, AT4G27570, AT4G27740, AT4G27852, AT4G27870, AT4G27880, AT4G27890, AT4G28030, AT4G28140, AT4G28150, AT4G28181, AT4G28450, AT4G28690, AT4G28740,
AT4G28770, AT4G28780, AT4G28890, AT4G28940, AT4G29020, AT4G29030, AT4G29100, AT4G29240, AT4G29548, AT4G29610, AT4G29620, AT4G29650, AT4G29680, AT4G29710, AT4G29735, AT4G29905, AT4G29930, AT4G29950, AT4G29960, AT4G29970, AT4G29980, AT4G30150, AT4G30350, AT4G30390, AT4G30400,
AT4G30450, AT4G30460, AT4G30470, AT4G30670, AT4G30970, AT4G30975, AT4G31100, AT4G31130, AT4G31140, AT4G31150, AT4G31170, AT4G31270, AT4G31320, AT4G31340, AT4G31530, AT4G31660, AT4G31740, AT4G31760, AT4G31790, AT4G31830, AT4G31860, AT4G31875, AT4G32120, AT4G32140, AT4G32272,
AT4G32285, AT4G32440, AT4G32460, AT4G32475, AT4G32605, AT4G32620, AT4G32700, AT4G32760, AT4G32780, AT4G32900, AT4G32910, AT4G32920, AT4G32950, AT4G32970, AT4G33040, AT4G33080, AT4G33160, AT4G33180, AT4G33230, AT4G33500, AT4G33565, AT4G33620, AT4G33700, AT4G33740, AT4G33770,
AT4G33780, AT4G33865, AT4G33890, AT4G33910, AT4G33960, AT4G33970, AT4G33985, AT4G34035, AT4G34065, AT4G34140, AT4G34215, AT4G34412, AT4G34450, AT4G34480, AT4G34550, AT4G34560, AT4G34600, AT4G34670, AT4G34750, AT4G34760, AT4G34800, AT4G34810, AT4G34960, AT4G35030, AT4G35110,
AT4G35220, AT4G35500, AT4G35530, AT4G35690, AT4G35750, AT4G35837, AT4G35880, AT4G35905, AT4G35940, AT4G35980, AT4G36010, AT4G36120, AT4G36130, AT4G36210, AT4G36440, AT4G36560, AT4G36610, AT4G36640, AT4G36770, AT4G36860, AT4G36945, AT4G36970, AT4G36988, AT4G37090, AT4G37095,
AT4G37100, AT4G37235, AT4G37240, AT4G37250, AT4G37290, AT4G37445, AT4G37480, AT4G37553, AT4G37620, AT4G37860, AT4G37900, AT4G38030, AT4G38050, AT4G38080, AT4G38100, AT4G38350, AT4G38670, AT4G38690, AT4G39060, AT4G39110, AT4G39320, AT4G39345, AT4G39380, AT4G39420, AT4G39470,
AT4G39530, AT4G39720, AT4G39753, AT4G39756, AT4G39780, AT4G39790, AT4G39820, AT4G39840, AT4G39952, AT4G39970, AT4G40000, AT4G40011, AT4G40050, AT59, AT5G01020, AT5G01090, AT5G01110, AT5G01200, AT5G01225, AT5G01230, AT5G01380, AT5G01595, AT5G01650, AT5G01670, AT5G01740,
AT5G01760, AT5G01849, AT5G01890, AT5G01910, AT5G01940, AT5G02025, AT5G02240, AT5G02530, AT5G02540, AT5G02550, AT5G02570, AT5G02580, AT5G02590, AT5G02680, AT5G02730, AT5G02890, AT5G02930, AT5G03110, AT5G03120, AT5G03130, AT5G03250, AT5G03310, AT5G03330, AT5G03380, AT5G03495,
AT5G03500, AT5G03610, AT5G03620, AT5G03640, AT5G03870, AT5G03970, AT5G04120, AT5G04160, AT5G04347, AT5G04550, AT5G04600, AT5G04670, AT5G04760, AT5G04830, AT5G04840, AT5G04920, AT5G04970, AT5G05060, AT5G05100, AT5G05140, AT5G05190, AT5G05280, AT5G05282, AT5G05320, AT5G05640,
AT5G05650, AT5G05720, AT5G05790, AT5G05840, AT5G05945, AT5G06010, AT5G06270, AT5G06278, AT5G06440, AT5G06570, AT5G06750, AT5G06800, AT5G06810, AT5G06830, AT5G07020, AT5G07310, AT5G07400, AT5G07420, AT5G07430, AT5G07475, AT5G07490, AT5G07570, AT5G07571, AT5G07710, AT5G07820,
AT5G08060, AT5G08090, AT5G08110, AT5G08180, AT5G08200, AT5G08250, AT5G08310, AT5G08320, AT5G08400, AT5G08440, AT5G08500, AT5G08600, AT5G08660, AT5G08680, AT5G08760, AT5G09280, AT5G09345, AT5G09480, AT5G09500, AT5G09755, AT5G09770, AT5G09840, AT5G09880, AT5G10020, AT5G10040,
AT5G10160, AT5G10235, AT5G10278, AT5G10350, AT5G10410, AT5G10420, AT5G10525, AT5G10650, AT5G10750, AT5G10980, AT5G11000, AT5G11010, AT5G11027, AT5G11090, AT5G11130, AT5G11225, AT5G11325, AT5G11600, AT5G11640, AT5G11650, AT5G11840, AT5G11850, AT5G11880, AT5G11980, AT5G12060,
AT5G12270, AT5G12323, AT5G12410, AT5G12460, AT5G12470, AT5G12850, AT5G12940, AT5G13070, AT5G13090, AT5G13181, AT5G13250, AT5G13260, AT5G13520, AT5G13620, AT5G13760, AT5G13810, AT5G13845, AT5G13890, AT5G13900, AT5G13980, AT5G14140, AT5G14150, AT5G14230, AT5G14360, AT5G14440,
AT5G14470, AT5G14480, AT5G14520, AT5G14530, AT5G14680, AT5G14700, AT5G14720, AT5G14860, AT5G14920, AT5G14940, AT5G14980, AT5G15010, AT5G15060, AT5G15070, AT5G15080, AT5G15175, AT5G15260, AT5G15390, AT5G15480, AT5G15680, AT5G15690, AT5G15710, AT5G15740, AT5G15790, AT5G15870,
AT5G16030, AT5G16040, AT5G16070, AT5G16110, AT5G16160, AT5G16200, AT5G16240, AT5G16280, AT5G16330, AT5G16520, AT5G16550, AT5G16567, AT5G16590, AT5G16720, AT5G16740, AT5G16900, AT5G16920, AT5G17000, AT5G17073, AT5G17090, AT5G17160, AT5G17530, AT5G17610, AT5G17760, AT5G17900,
AT5G18140, AT5G18150, AT5G18160, AT5G18250, AT5G18430, AT5G18460, AT5G18730, AT5G18940, AT5G19030, AT5G19050, AT5G19060, AT5G19170, AT5G19210, AT5G19230, AT5G19370, AT5G19390, AT5G19485, AT5G19580, AT5G19590, AT5G19760, AT5G19880, AT5G19900, AT5G19970, AT5G20120, AT5G20310,
AT5G20370, AT5G20430, AT5G20500, AT5G20580, AT5G20660, AT5G20820, AT5G20840, AT5G20860, AT5G20885, AT5G20950, AT5G21030, AT5G21050, AT5G21110, AT5G21280, AT5G22040, AT5G22070, AT5G22090, AT5G22100, AT5G22140, AT5G22160, AT5G22170, AT5G22200, AT5G22270, AT5G22310, AT5G22390,
AT5G22400, AT5G22440, AT5G22550, AT5G22610, AT5G22620, AT5G22930, AT5G23155, AT5G23170, AT5G23180, AT5G23240, AT5G23390, AT5G23460, AT5G23520, AT5G23535, AT5G23700, AT5G23710, AT5G23750, AT5G23820, AT5G23870, AT5G23890, AT5G23920, AT5G24070, AT5G24080, AT5G24180, AT5G24190,
AT5G24260, AT5G24320, AT5G24340, AT5G24350, AT5G24430, AT5G24460, AT5G24570, AT5G24580, AT5G24593, AT5G24610, AT5G24680, AT5G24710, AT5G24760, AT5G24840, AT5G24890, AT5G25000, AT5G25050, AT5G25170, AT5G25210, AT5G25270, AT5G25300, AT5G25305, AT5G25360, AT5G25430, AT5G25451,
AT5G25550, AT5G25585, AT5G25800, AT5G25820, AT5G25920, AT5G26020, AT5G26080, AT5G26100, AT5G26200, AT5G26220, AT5G26262, AT5G26286, AT5G26300, AT5G26360, AT5G26600, AT5G26610, AT5G26620, AT5G26622, AT5G26630, AT5G26690, AT5G26700, AT5G26710, AT5G26720, AT5G26731, AT5G26740,
AT5G26749, AT5G26960, AT5G27010, AT5G27020, AT5G27095, AT5G27160, AT5G27238, AT5G27330, AT5G27400, AT5G27550, AT5G27603, AT5G27705, AT5G27770, AT5G27771, AT5G27800, AT5G27850, AT5G27880, AT5G27882, AT5G27889, AT5G27902, AT5G27930, AT5G28010, AT5G28040, AT5G28065, AT5G28150,
AT5G28165, AT5G28200, AT5G28237, AT5G28250, AT5G28280, AT5G28285, AT5G28463, AT5G28464, AT5G28469, AT5G28470, AT5G28500, AT5G28515, AT5G28524, AT5G28560, AT5G28600, AT5G28642, AT5G28720, AT5G28824, AT5G28830, AT5G28845, AT5G28890, AT5G28910, AT5G28930, AT5G28935, AT5G28940,
AT5G28960, AT5G29031, AT5G31804, AT5G31821, AT5G32450, AT5G32630, AT5G32825, AT5G32875, AT5G32925, AT5G32975, AT5G33070, AT5G33175, AT5G33200, AT5G33330, AT5G33370, AT5G33402, AT5G34602, AT5G34780, AT5G34828, AT5G34925, AT5G35100, AT5G35110, AT5G35111, AT5G35205, AT5G35207,
AT5G35230, AT5G35290, AT5G35341, AT5G35470, AT5G35475, AT5G35560, AT5G35570, AT5G35607, AT5G35730, AT5G35736, AT5G35738, AT5G35756, AT5G35800, AT5G35860, AT5G35890, AT5G35930, AT5G35960, AT5G35965, AT5G36100, AT5G36190, AT5G36200, AT5G36260, AT5G36293, AT5G36860, AT5G36920,
AT5G36930, AT5G36960, AT5G36980, AT5G36990, AT5G37040, AT5G37170, AT5G37230, AT5G37320, AT5G37340, AT5G37490, AT5G37520, AT5G37550, AT5G37620, AT5G37690, AT5G37710, AT5G37740, AT5G37790, AT5G37795, AT5G37880, AT5G37940, AT5G38010, AT5G38020, AT5G38040, AT5G38170, AT5G38210,
AT5G38220, AT5G38314, AT5G38340, AT5G38350, AT5G38378, AT5G38380, AT5G38393, AT5G38400, AT5G38520, AT5G38565, AT5G38610, AT5G38650, AT5G38680, AT5G38700, AT5G38750, AT5G38820, AT5G38870, AT5G38890, AT5G38895, AT5G39000, AT5G39010, AT5G39120, AT5G39205, AT5G39220, AT5G39230,
AT5G39380, AT5G39410, AT5G39430, AT5G39450, AT5G39471, AT5G39493, AT5G39770, AT5G39785, AT5G39850, AT5G39870, AT5G39910, AT5G39920, AT5G39960, AT5G40130, AT5G40140, AT5G40270, AT5G40340, AT5G40382, AT5G40460, AT5G40470, AT5G40490, AT5G40510, AT5G40570, AT5G40620, AT5G40630,
AT5G40700, AT5G40800, AT5G40900, AT5G41071, AT5G41100, AT5G41109, AT5G41140, AT5G41190, AT5G41300, AT5G41320, AT5G41420, AT5G41450, AT5G41460, AT5G41491, AT5G41580, AT5G41590, AT5G41670, AT5G41690, AT5G41730, AT5G41750, AT5G41760, AT5G41780, AT5G42000, AT5G42053, AT5G42092,
AT5G42210, AT5G42232, AT5G42567, AT5G42680, AT5G42765, AT5G42785, AT5G42840, AT5G42910, AT5G42955, AT5G43020, AT5G43100, AT5G43150, AT5G43175, AT5G43310, AT5G43403, AT5G43530, AT5G43570, AT5G43640, AT5G43695, AT5G43745, AT5G43822, AT5G43930, AT5G44060, AT5G44065, AT5G44170,
AT5G44290, AT5G44350, AT5G44360, AT5G44390, AT5G44400, AT5G44418, AT5G44470, AT5G44500, AT5G44520, AT5G44540, AT5G44568, AT5G44574, AT5G44730, AT5G44990, AT5G45030, AT5G45120, AT5G45210, AT5G45240, AT5G45280, AT5G45360, AT5G45475, AT5G45640, AT5G45670, AT5G45720, AT5G45760,
AT5G45840, AT5G45880, AT5G45950, AT5G45960, AT5G46080, AT5G46100, AT5G46160, AT5G46170, AT5G46190, AT5G46220, AT5G46295, AT5G46417, AT5G46530, AT5G46560, AT5G46710, AT5G46720, AT5G46730, AT5G46870, AT5G46890, AT5G46900, AT5G46910, AT5G46915, AT5G47000, AT5G47020, AT5G47050
